Compounds and their targets, DGIdb
Organism: Homo sapiens

PMID25666693-Compound-119: TRPV1 (TTD)
PMID25666693-Compound-120: TRPV1 (TTD)
PMID25666693-Compound-121: TRPV1 (TTD)
PMID25666693-Compound-128: TRPV1 (TTD)
PMID25666693-Compound-138: TRPV1 (TTD)
PMID25666693-Compound-144: TRPV1 (TTD)
PMID25666693-Compound-145: TRPV1 (TTD)
PMID25666693-Compound-146: TRPV1 (TTD)
PMID25666693-Compound-149: TRPV1 (TTD)
PMID25666693-Compound-15: TRPV1 (TTD)
PMID25666693-Compound-151: TRPV1 (TTD)
PMID25666693-Compound-17: TRPV1 (TTD)
PMID25666693-Compound-24: TRPV1 (TTD)
PMID25666693-Compound-3: TRPV1 (TTD)
PMID25666693-Compound-30: TRPV1 (TTD)
PMID25666693-Compound-41: TRPV1 (TTD)
PMID25666693-Compound-42: TRPV1 (TTD)
PMID25666693-Compound-44: TRPV1 (TTD)
PMID25666693-Compound-45: TRPV1 (TTD)
PMID25666693-Compound-47: TRPV1 (TTD)
PMID25666693-Compound-48: TRPV1 (TTD)
PMID25666693-Compound-59: TRPV1 (TTD)
PMID25666693-Compound-63: TRPV1 (TTD)
PMID25666693-Compound-65: TRPV1 (TTD)
PMID25666693-Compound-77: TRPV1 (TTD)
PMID25666693-Compound-81: TRPV1 (TTD)
PMID25666693-Compound-82: TRPV1 (TTD)
PMID25666693-Compound-9: TRPV1 (TTD)
PMID25666693-Compound-90: TRPV1 (TTD)
PMID25666693-Compound-96: TRPV1 (TTD)
PMID25666693-Compound-99: TRPV1 (TTD)
PMID25666693-Compound-100: TRPV1 (TTD)
PMID25666693-Compound-103: TRPV1 (TTD)
PMID25666693-Compound-106: TRPV1 (TTD)
PMID25666693-Compound-114: TRPV1 (TTD)
PMID25666693-Compound-118: TRPV1 (TTD)
PMID25666693-Compound-12: TRPV1 (TTD)
PMID25666693-Compound-122: TRPV1 (TTD)
PMID25666693-Compound-124: TRPV1 (TTD)
PMID25666693-Compound-125: TRPV1 (TTD)
